regulation of cell population proliferation
Drosophila melanogaster, Gene Ontology annotations

Any process that modulates the frequency, rate or extent of cell proliferation.

Identifier: GO:0042127
Parent terms: is a regulation of cellular process
Regulates: regulates cell population proliferation
Child terms with annotated genes: positive regulation of cell population proliferation (95); negative regulation of cell population proliferation (76); regulation of hemocyte proliferation (40); regulation of epithelial cell proliferation (3); regulation of glial cell proliferation (13); regulation of fat cell proliferation (2); regulation of stem cell proliferation (17); regulation of cell proliferation involved in imaginal disc-derived wing morphogenesis (2); regulation of germ cell proliferation (5); regulation of cell proliferation involved in heart morphogenesis (1); regulation of neural precursor cell proliferation (66); regulation of cell proliferation involved in compound eye morphogenesis (8)
Aspect: biological process
Evidence codes: IBA biological aspect of ancestor; IDA direct assay; IEA electronic annotation; IGI genetic interaction; IMP mutant phenotype

Genes annotated directly (26):
- Cbl (Cbl proto-oncogene): involved in, IGI with Fmr1 PMID:19306863
- CycE (Cyclin E): involved in, IMP PMID:16949821
- dlt (discs lost): involved in, IMP PMID:14667407
- Fmr1 (Fragile X messenger ribonucleoprotein 1): involved in, IGI with Cbl PMID:19306863; IMP PMID:19306863
- grh (grainy head): involved in, IMP PMID:16049114
- hpo (hippo): involved in, IMP PMID:16949821
- InR (Insulin-like receptor): involved in, IMP PMID:8603594
- Jra (Jun-related antigen): involved in, IBA
- Madm (MLF1-adaptor molecule): involved in, IDA PMID:20149264
- Mer (Merlin): involved in, IMP PMID:9647651; IEA
- mir-ban (bantam): involved in, IGI with hpo PMID:16949821
- Mkp3 (Mitogen-activated protein kinase phosphatase 3): involved in, IGI with Egfr PMID:19141677
- Ns1 (Nucleostemin 1): involved in, IMP PMID:18628395
- p53 (p53): involved in, IMP PMID:21179433
- Pi3K21B (Pi3K21B): involved in, IMP PMID:10508611
- Pi3K92E (Phosphatidylinositol 3-kinase 92E): involved in, IMP PMID:10508611
- pont (pontin): involved in, IMP PMID:16087886; IEA
- Rae1 (Rae1): involved in, IMP PMID:27494403
- Rbf (Retinoblastoma-family protein): involved in, IMP PMID:20808898
- rept (reptin): involved in, IMP PMID:16087886; IEA
- RpS21 (Ribosomal protein S21): involved in, IMP PMID:10022917
- Stat92E (Signal-transducer and activator of transcription protein at 92E): involved in, IBA
- TfAP-2 (Transcription factor AP-2): involved in, IBA
- Tsc1 (Tsc1): involved in, IMP PMID:20808898
- vg (vestigial): involved in, IMP PMID:16950871
- vsg (visgun): involved in, IMP PMID:16924678

Genes annotated directly: involved in, IEA (4):
- Egfr (Epidermal growth factor receptor)
- Bruce (BIR repeat containing ubiquitin-conjugating enzyme)
- sav (salvador)
- Moe (Moesin)

Further genes annotated to more specific terms (201):
EcR mi sd Mmp2 erm mtd E(z) rl conu Dronc klu RalGPS CG10336 nub gcm CSN5 N Utx Cka RIOK2 mfas Lkb1 stg Krn Fak
btd key Mob4 scrt Sox15 smg mir-124 Axud1 CG10738 slmb hth Doa Cat CG10764 Dap160 E(spl)mgamma-HLH dom Pvf1 scrib dsf polo l(3)mbt wdp gig Rala
Dref Nedd4 l(2)gl htl wor nerfin-1 E2f1 tws Mlf CG13559 Actbeta Su(var)3-3 Ras85D hfp Pez heix numb Lnk sna Pkc98E yki ham E(spl)m3-HLH ana lwr
CG6770 Rel brm Bro Ama cad E(spl)mbeta-HLH Dif GEFmeso RyR zld pnt Cul5 bnl Adgf-D sls Kr Smox DCTN3-p24 Akt wg CG12605 Nup154 AMPKalpha cas
Uvrag chico CG4793 Adgf-A tsh smp-30 Galphaf Bap60 upd3 Kah wts lin-28 pyr MFS10 CG5033 Ilp2 osa msl-3 Bgb Ctr9 Nurf-38 SoxN dl ci kibra
daw vito spi Sod2 ft Rgl Vps25 vn Sin3A sds22 Nos Myb RIOK1 trol CG33172 Pkc53E Ntan1 brat Cdc37 btl mts Lam bam CG10939 hh
fz CG1572 foxo Prosap PXo aPKC Csk ago Delta bun Rox8 Wnt4 bgcn babo Atu Atg17 cpo esg Slik CG17059 mor MAGE ey HDAC3 Snr1
ase Rheb Pten Idgf2 E(spl)mdelta-HLH mats dpn fz2 ex Cul3 Vsx1 Raf bsk hb dome hop pxb mir-279 Tango9 pdm2 Ptp61F pros Tl pan HDAC1
Hsp83
